# Crumbs complex components

Organism: Homo sapiens
Source: HGNC gene groups

References: PMID:19625503.

Members (9):
- CRB2 (crumbs cell polarity complex component 2)
- MPDZ (multiple PDZ domain crumbs cell polarity complex component)
- LIN7A (lin-7 cell polarity scaffold A)
- PALS1 (protein associated with LIN7 1, MAGUK p55 family member)
- LIN7B (lin-7 cell polarity scaffold B)
- CRB3 (crumbs cell polarity complex component 3)
- LIN7C (lin-7 cell polarity scaffold C)
- PATJ (PATJ crumbs cell polarity complex component)
- CRB1 (crumbs cell polarity complex component 1)

Identifier: HGNC group 1223
